regulation of mitotic metaphase/anaphase transition
Canis lupus familiaris, Gene Ontology annotations

Any process that modulates the frequency, rate or extent of the cell cycle process in which a cell progresses from metaphase to anaphase during mitosis, triggered by the activation of the anaphase promoting complex by Cdc20/Sleepy homolog which results in the degradation of Securin.

Identifier: GO:0030071
Parent terms: is a regulation of mitotic cell cycle phase transition; is a regulation of metaphase/anaphase transition of cell cycle
Regulates: regulates metaphase/anaphase transition of mitotic cell cycle
Child terms with annotated genes: negative regulation of mitotic metaphase/anaphase transition (26); positive regulation of mitotic metaphase/anaphase transition (9); regulation of mitotic cell cycle spindle assembly checkpoint (11)
Aspect: biological process
Evidence codes: IBA biological aspect of ancestor; IEA electronic annotation

Genes annotated directly (1):
- UBE2C (ubiquitin conjugating enzyme E2 C): involved in, IBA

Genes annotated directly: involved in, IEA (5):
- HECW2 (HECT, C2 and WW domain containing E3 ubiquitin protein ligase 2)
- NEK6 (NIMA related kinase 6)
- CENPE (centromere protein E)
- PLK1 (polo like kinase 1)
- ANAPC4 (anaphase promoting complex subunit 4)

Further genes annotated to more specific terms (39):
- A0A8I3P4A2
- ANAPC11 (anaphase promoting complex subunit 11)
- ANAPC15 (anaphase promoting complex subunit 15)
- ANAPC5 (anaphase promoting complex subunit 5)
- ANAPC7 (anaphase promoting complex subunit 7)
- ATM (ATM serine/threonine kinase)
- BIRC5 (baculoviral IAP repeat containing 5)
- BUB1 (BUB1 mitotic checkpoint serine/threonine kinase)
- BUB1B (BUB1 mitotic checkpoint serine/threonine kinase B)
- CDC16 (cell division cycle 16)
- CDC20 (cell division cycle 20)
- CDC23 (cell division cycle 23)
- CDK5RAP2 (CDK5 regulatory subunit associated protein 2)
- FBXO5 (F-box protein 5)
- GEN1 (GEN1 Holliday junction 5' flap endonuclease)
- HASPIN (histone H3 associated protein kinase)
- IK (IK cytokine)
- KLHL22 (kelch like family member 22)
- KNTC1 (kinetochore associated 1)
- LCMT1 (leucine carboxyl methyltransferase 1)
- LOC100684931
- LOC100687713 (BUB3-interacting and GLEBS motif-containing protein ZNF207)
- MAD1L1 (mitotic arrest deficient 1 like 1)
- MAD2L1 (mitotic arrest deficient 2 like 1)
- MAD2L1BP (MAD2L1 binding protein)
- NDC80 (NDC80 kinetochore complex component)
- RAD21 (RAD21 cohesin complex component)
- SKA3 (spindle and kinetochore associated complex subunit 3)
- SPDL1 (spindle apparatus coiled-coil protein 1)
- TEX14 (testis expressed 14, intercellular bridge forming factor)
- TPR (translocated promoter region, nuclear basket protein)
- TRIP13 (thyroid hormone receptor interactor 13)
- TTK (TTK protein kinase)
- USP44 (ubiquitin specific peptidase 44)
- XRCC3 (X-ray repair cross complementing 3)
- ZNF207 (zinc finger protein 207)
- ZW10 (zw10 kinetochore protein)
- ZWILCH (zwilch kinetochore protein)
- ZWINT (ZW10 interacting kinetochore protein)
